# TG(24:0/22:1(13Z)/22:5(7Z,10Z,13Z,16Z,19Z))

Organism: Homo sapiens
Source: Harmonizome dataset HMDB Metabolites of Enzymes
Set type: metabolite
Association: protein-metabolite associations by manual literature curation
Measurement: association by literature curation

Genes (34):
APOA1, APOA4, APOA5, APOB, APOC3, APOE, CD36, CEL, CES1, CETP, CPT1A, CPT1B, CPT2, DGAT1, DGAT2, LIPA, LIPC, LIPE, LIPF, LIPG, LPL, MGLL, MOGAT1, MOGAT2, MOGAT3,
MTTP, P4HB, PLB1, PNLIP, PNLIPRP1, PNLIPRP2, PNPLA3, PNPLA4, SLC27A1

Link: http://www.hmdb.ca/metabolites/HMDB47338
